Organism: Mus musculus
Source: miEAA, GO Annotations indirect mature

microRNAs (19):
mmu-miR-1199-5p mmu-miR-1897-5p mmu-miR-19a-3p mmu-miR-19b-3p mmu-miR-297a-5p mmu-miR-297b-3p mmu-miR-30e-5p mmu-miR-323-3p mmu-miR-345-3p mmu-miR-411-5p mmu-miR-466a-3p mmu-miR-466d-3p mmu-miR-466e-3p mmu-miR-466l-3p mmu-miR-466n-3p mmu-miR-467g mmu-miR-543-3p mmu-miR-669f-3p mmu-miR-669m-3p

microRNA set: phosphatidylcholine flippase activity (GO:0140345)
